Organism: Xenopus tropicalis
Source: Gene Ontology annotations
Aspect: cellular component
Evidence codes: IBA biological aspect of ancestor

Genes annotated directly (1):
- csf1r (colony stimulating factor 1 receptor): part of, IBA

GO term: CSF1-CSF1R complex
A protein complex consisting of a macrophage colony-stimulating factor (CSF1, also called M-CSF) dimer bound to a dimerized receptor (CSF1R, also called FMS). Receptor dimerization requires the presence of the ligand.
Identifier: GO:1990682
Synonyms: CSF1:C-FMS complex; M-CSF:FMS complex; macrophage colony-stimulating factor:receptor complex
Parent terms: is a protein-containing complex
